Organism: Candidozyma auris
Source: Gene Ontology annotations
Aspect: cellular component
Evidence codes: IEA electronic annotation

Genes annotated directly: located in, IEA (5):
- B9J08_001888
- B9J08_003782
- B9J08_005130
- CJI97_002549
- CJI97_005214

Further genes annotated to more specific terms (26):
B9J08_002064, B9J08_000074, B9J08_002829, B9J08_002497, B9J08_005259, B9J08_000549, B9J08_004116, B9J08_004955, B9J08_005136, B9J08_002337, B9J08_001038, B9J08_003856, B9J08_003424, B9J08_002487, B9J08_002876, B9J08_001636, B9J08_002403, B9J08_003220, B9J08_003387, HRR25, B9J08_003868, B9J08_004757, B9J08_004935, B9J08_002503, B9J08_001177,
B9J08_003081

GO term: microtubule organizing center
An intracellular structure that can catalyze gamma-tubulin-dependent microtubule nucleation and that can anchor microtubules by interacting with their minus ends, plus ends or sides.
Identifier: GO:0005815
Synonyms: microtubule organising centre; MTOC
Parent terms: is a cellular anatomical structure; part of microtubule cytoskeleton
Child terms with annotated genes: equatorial microtubule organizing center (2); gamma-tubulin complex (2); spindle pole body (27); interphase microtubule organizing center (2)
